positive regulation of dopaminergic neuron differentiation (GO:1904340)
Mus musculus, miEAA, GO Annotations indirect mature

microRNAs (2):
- mmu-miR-124-3p
- mmu-miR-3065-5p
